bafilomycin A1
Homo sapiens, Harmonizome dataset CTD Gene-Chemical Interactions

The most used of the bafilomycins, a family of toxic macrolide antibiotics derived from Streptomyces griseus. (Chemical Entities of Biological Interest Ontology, CHEBI_22689)

Link: http://ctdbase.org/detail.go?type=chem&acc=C040929
Set type: chemical
Association: gene-chemical associations by manual literature curation
Measurement: association by literature curation

Genes (13):
- AGT (angiotensinogen)
- ALB (albumin)
- CASP3 (caspase 3)
- CASP4 (caspase 4)
- CASP7 (caspase 7)
- LRRK2 (leucine rich repeat kinase 2)
- MAPK1 (mitogen-activated protein kinase 1)
- MAPK3 (mitogen-activated protein kinase 3)
- PARP1 (poly(ADP-ribose) polymerase 1)
- RELA (RELA proto-oncogene, NF-kB subunit)
- SLC17A7 (solute carrier family 17 member 7)
- SLC30A3 (solute carrier family 30 member 3)
- SQSTM1 (sequestosome 1)
